Organism: Saccharomyces cerevisiae S288C
Source: Saccharomyces Genome Database phenotype annotations

Genes whose perturbation gives this phenotype (1):
- TOP2 (DNA topoisomerase 2): conditional, classical genetics, S/G2 | permissive temperature (30°C) | sodium dodecyl sulfat, further increase in the levels of Rad52p foci in S/G2 phase cells that are increased in a top2-1 mut PMID:40273104

Phenotype: protein/peptide accumulation: decreased (patulin)
Parent terms: is a protein/peptide accumulation: decreased
